Phenotype: Elevated urinary dicarboxylic acid level
Species: Homo sapiens
Database: Human Phenotype Ontology gene annotations
Description: An increased concentration of dicarboxylic acid in the urine.
Identifier: HP:0003215
Synonyms: Dicarboxylic aciduria
Parent terms: is a Elevated urinary carboxylic acid
Child terms with annotated genes: Glutaric aciduria (8); Ethylmalonic aciduria (10); 3-hydroxydicarboxylic aciduria (3); Long-chain dicarboxylic aciduria (1); Medium chain dicarboxylic aciduria (1); Methylmalonic aciduria (25); Increased urinary porphobilinogen (6); 2-hydroxyglutarate aciduria (6); Increased urine succinate level (4); Elevated urine suberic acid level (5); Hawkinsinuria (1); 2-hydroxyadipic aciduria (1); Elevated urine fumaric acid level (5); Elevated urine 3-hydroxyglutaric level (1); Elevated urine malonic acid level (1); Elevated urinary formiminoglutamic acid level (1); Increased level of 3-hydroxy-3-methylglutaric acid in urine (1); Increased level of methylsuccinic acid in urine (1); Alpha-aminoadipic aciduria (3); Elevated urine mesaconic acid level (1); Elevated urine 3-methyladipic acid level (4)

Genes with this phenotype in their diseases (16):
- COX16 (cytochrome c oxidase assembly factor COX16): mitochondrial complex IV deficiency, nuclear type 22 (OMIM:619355, 1/2)
- SLC25A20 (solute carrier family 25 member 20): carnitine-acylcarnitine translocase deficiency (OMIM:212138); Carnitine-acylcarnitine translocase deficiency (ORPHA:159, very frequent)
- CPT1A (carnitine palmitoyltransferase 1A): carnitine palmitoyl transferase 1A deficiency (OMIM:255120, 1/1)
- SLC52A1 (solute carrier family 52 member 1): ariboflavinosis (OMIM:615026, 1/1)
- MRPL39 (mitochondrial ribosomal protein L39): combined oxidative phosphorylation deficiency 59 (OMIM:620646, 1/3)
- ACAD8 (acyl-CoA dehydrogenase family member 8): Isobutyryl-CoA dehydrogenase deficiency (ORPHA:79159, frequent)
- ACADM (acyl-CoA dehydrogenase medium chain): Medium chain acyl-CoA dehydrogenase deficiency (ORPHA:42, frequent)
- PEX14 (peroxisomal biogenesis factor 14): peroxisome biogenesis disorder 13A (Zellweger) (OMIM:614887, 1/1)
- ACADVL (acyl-CoA dehydrogenase very long chain): very long chain acyl-CoA dehydrogenase deficiency (OMIM:201475)
- TRMU (tRNA mitochondrial 2-thiouridylase): acute infantile liver failure due to synthesis defect of mtDNA-encoded proteins (OMIM:613070, 13/13)
- SLC22A5 (solute carrier family 22 member 5): systemic primary carnitine deficiency disease (OMIM:212140, 1/5)
- HMGCS2 (3-hydroxy-3-methylglutaryl-CoA synthase 2): 3-hydroxy-3-methylglutaryl-CoA synthase deficiency (OMIM:605911, 21/22)
- CPT2 (carnitine palmitoyltransferase 2): Carnitine palmitoyl transferase II deficiency, neonatal form (ORPHA:228308, frequent)
- ACSF3 (acyl-CoA synthetase family member 3): Combined malonic and methylmalonic acidemia (ORPHA:289504, very frequent)
- HADH (hydroxyacyl-CoA dehydrogenase): 3-hydroxyacyl-CoA dehydrogenase deficiency (OMIM:231530); Hyperinsulinism due to short chain 3-hydroxylacyl-CoA dehydrogenase deficiency (ORPHA:71212, very frequent)
- ACAD9 (acyl-CoA dehydrogenase family member 9): acyl-CoA dehydrogenase 9 deficiency (OMIM:611126, 1/2); Acyl-CoA dehydrogenase 9 deficiency (ORPHA:99901, occasional)

Further genes annotated to more specific terms (58):
- COX18 (cytochrome c oxidase assembly factor COX18)
- MCEE (methylmalonyl-CoA epimerase)
- SLC13A3 (solute carrier family 13 member 3)
- NFU1 (NFU1 iron-sulfur cluster scaffold)
- LETM1 (leucine zipper and EF-hand containing transmembrane protein 1)
- L2HGDH (L-2-hydroxyglutarate dehydrogenase)
- TCN2 (transcobalamin 2)
- POLG (DNA polymerase gamma, catalytic subunit)
- MMADHC (metabolism of cobalamin associated D)
- CPOX (coproporphyrinogen oxidase)
- LMBRD1 (LMBR1 domain containing 1)
- SFXN4 (sideroflexin 4)
- ETFB (electron transfer flavoprotein subunit beta)
- MMUT (methylmalonyl-CoA mutase)
- HMGCL (3-hydroxy-3-methylglutaryl-CoA lyase)
- ALAD (aminolevulinate dehydratase)
- TAMM41 (TAM41 mitochondrial translocator assembly and maintenance homolog)
- CBLIF (cobalamin binding intrinsic factor)
- ACADS (acyl-CoA dehydrogenase short chain)
- ALDH6A1 (aldehyde dehydrogenase 6 family member A1)
- IDH2 (isocitrate dehydrogenase (NADP(+)) 2)
- SCO1 (synthesis of cytochrome C oxidase 1)
- MMACHC (metabolism of cobalamin associated C)
- PRDX1 (peroxiredoxin 1)
- FDFT1 (farnesyl-diphosphate farnesyltransferase 1)
- SLC25A1 (solute carrier family 25 member 1)
- ETFA (electron transfer flavoprotein subunit alpha)
- HPD (4-hydroxyphenylpyruvate dioxygenase)
- FH (fumarate hydratase)
- PCK2 (phosphoenolpyruvate carboxykinase 2, mitochondrial)
- PPOX (protoporphyrinogen oxidase)
- ETFDH (electron transfer flavoprotein dehydrogenase)
- CD320 (CD320 molecule)
- COQ4 (coenzyme Q4)
- GCDH (glutaryl-CoA dehydrogenase)
- MMAB (metabolism of cobalamin associated B)
- IDH1 (isocitrate dehydrogenase (NADP(+)) 1)
- CA5A (carbonic anhydrase 5A)
- NDUFS4 (NADH:ubiquinone oxidoreductase subunit S4)
- IARS2 (isoleucyl-tRNA synthetase 2, mitochondrial)
- DHTKD1 (dehydrogenase E1 and transketolase domain containing 1)
- MMAA (metabolism of cobalamin associated A)
- FTCD (formimidoyltransferase cyclodeaminase)
- HCFC1 (host cell factor C1)
- UROS (uroporphyrinogen III synthase)
- HMBS (hydroxymethylbilane synthase)
- GATA1 (GATA binding protein 1)
- MLYCD (malonyl-CoA decarboxylase)
- SUCLA2 (succinate-CoA ligase ADP-forming subunit beta)
- D2HGDH (D-2-hydroxyglutarate dehydrogenase)
- FBXL4 (F-box and leucine rich repeat protein 4)
- ETHE1 (ETHE1 persulfide dioxygenase)
- ABCD4 (ATP binding cassette subfamily D member 4)
- SUCLG1 (succinate-CoA ligase GDP/ADP-forming subunit alpha)
- SUGCT (succinyl-CoA:glutarate-CoA transferase)
- HSPD1 (heat shock protein family D (Hsp60) member 1)
- PCK1 (phosphoenolpyruvate carboxykinase 1)
- THAP11 (THAP domain containing 11)
